Organism: Rattus norvegicus
Source: Rat Genome Database disease ontology annotations
Evidence codes: ISO sequence orthology

Genes annotated directly (1):
- Gaa (alpha glucosidase): ISO from OMIM; ISO from ClinVar PMID:15501829

Disease: Pompe disease, infantile-onset
Identifier: DOID:9009379
Synonyms: ACID ALPHA-GLUCOSIDASE DEFICIENCY, INFANTILE-ONSET; ACID MALTASE DEFICIENCY, INFANTILE-ONSET; AMD, INFANTILE-ONSET; GAA DEFICIENCY, INFANTILE-ONSET; glycogen storage disease II, infantile form; GSD2I
Parent terms: is a glycogen storage disease II
